# iron-responsive element binding

Organism: Sus scrofa
Source: Gene Ontology annotations
Aspect: molecular function
Evidence codes: IBA biological aspect of ancestor; IEA electronic annotation; ISS sequence or structural similarity

Binding to an iron-responsive element, a regulatory sequence found in the 5'- and 3'-untranslated regions of mRNAs encoding many iron-binding proteins.

Genes annotated directly (2):
- IREB2 (iron responsive element binding protein 2): enables, ISS; IBA; IEA
- ACO1 (aconitase 1): enables, IBA; IEA

Identifier: GO:0030350
Synonyms: IRE binding
Parent terms: is a mRNA binding
